# abnormality of the ilium

Organism: Homo sapiens
Source: Harmonizome dataset HPO Gene-Disease Associations
Set type: phenotype
Association: gene-phenotype associations by mapping disease genes to disease phenotypes
Measurement: association by data aggregation

An abnormality of the ilium, the largest and uppermost bone of the pelvis. (Human Phenotype Ontology, HP_0002867)

Genes (50):
- ARSB (arylsulfatase B)
- B3GALT6 (beta-1,3-galactosyltransferase 6)
- CCBE1 (collagen and calcium binding EGF domains 1)
- COL11A1 (collagen type XI alpha 1 chain)
- COL11A2 (collagen type XI alpha 2 chain)
- COL2A1 (collagen type II alpha 1 chain)
- CREBBP (CREB binding lysine acetyltransferase)
- DDR2 (discoidin domain receptor tyrosine kinase 2)
- DYM (dymeclin)
- EIF2AK3 (eukaryotic translation initiation factor 2 alpha kinase 3)
- ERCC6 (ERCC excision repair 6, chromatin remodeling factor)
- ERCC8 (ERCC excision repair 8, CSA ubiquitin ligase complex subunit)
- EZH2 (enhancer of zeste 2 polycomb repressive complex 2 subunit)
- FGFR3 (fibroblast growth factor receptor 3)
- FLNA (filamin A)
- FLNB (filamin B)
- GALNS (galactosamine (N-acetyl)-6-sulfatase)
- GATA1 (GATA binding protein 1)
- GLB1 (galactosidase beta 1)
- GNPTAB (N-acetylglucosamine-1-phosphate transferase subunits alpha and beta)
- GNPTG (N-acetylglucosamine-1-phosphate transferase subunit gamma)
- GPC3 (glypican 3)
- HDAC6 (histone deacetylase 6)
- IDUA (alpha-L-iduronidase)
- IHH (Indian hedgehog signaling molecule)
- INPPL1 (inositol polyphosphate phosphatase like 1)
- LIFR (LIF receptor subunit alpha)
- LMX1B (LIM homeobox transcription factor 1 beta)
- MATN3 (matrilin 3)
- MMP13 (matrix metallopeptidase 13)
- PCNT (pericentrin)
- PCYT1A (phosphate cytidylyltransferase 1A, choline)
- PTH1R (parathyroid hormone 1 receptor)
- RAB23 (RAB23, member RAS oncogene family)
- RMRP (RNA component of mitochondrial RNA processing endoribonuclease)
- RNU4ATAC (RNA, U4atac small nuclear)
- RPS19 (ribosomal protein S19)
- RPS6KA3 (ribosomal protein S6 kinase A3)
- RUNX2 (RUNX family transcription factor 2)
- SBDS (SBDS ribosome maturation factor)
- SEC23A (SEC23 homolog A, COPII component)
- SLC26A2 (solute carrier family 26 member 2)
- SMAD4 (SMAD family member 4)
- SOX9 (SRY-box transcription factor 9)
- TBX15 (T-box transcription factor 15)
- TNFRSF1A (TNF receptor superfamily member 1A)
- TRAPPC2 (trafficking protein particle complex subunit 2)
- WDR19 (WD repeat domain 19)
- WNT7A (Wnt family member 7A)
- ZBTB20 (zinc finger and BTB domain containing 20)

Link: http://compbio.charite.de/hpoweb/showterm?id=HP:0002867
